# histone deacetylase activity, NAD-dependent

Organism: Dictyostelium discoideum
Source: Gene Ontology annotations
Aspect: molecular function
Evidence codes: IBA biological aspect of ancestor

Catalysis of the reaction: N(6)-acetyl-L-lysyl-[histone] + NAD+ + H2O = L-lysyl-[protein] + 2''-O-acetyl-ADP-D-ribose + nicotinamide. This reaction transfers an acetyl group from a histone to NAD, producing nicotinamide.

Genes annotated directly (3):
- sir2C (NAD(+)-dependent deacetylase, silent information regulator protein family protein): enables, IBA
- sir2A (NAD(+)-dependent deacetylase, silent information regulator protein family protein): enables, IBA
- sir2E (NAD(+)-dependent deacetylase, silent information regulator protein family protein): enables, IBA

Further genes annotated to more specific terms (1):
- sir2D (NAD(+)-dependent deacetylase, silent information regulator protein family protein)

Identifier: GO:0017136
Synonyms: NAD-dependent histone deacetylase activity; NAD-dependent histone lysine deacetylase activity
Parent terms: is a histone deacetylase activity; is a NAD-dependent protein lysine deacetylase activity
Child terms with annotated genes: histone H3K14 deacetylase activity, NAD-dependent (1); histone H3K9 deacetylase activity, NAD-dependent (1); histone H4K16 deacetylase activity, NAD-dependent (1)
